Organism: Homo sapiens
Source: GeneSigDB
Tissue: Breast
Study organism: Human
Platform: affy_U133A
Source paper: PMID 16239301, SuppTable31

Genes (19):
AR ADCY9 SOHLH2 PFKFB3 NEDD9 PIK3R1 LMO4 SLC19A1 NDNF CITED2 UGCG PTK6 CA12 SULT1E1 NLGN1 RMND1 CAP2 CX3CR1 SOX9

Signature: Breast_Harvell_20genes
Supplemental Table 3. Genes regulated by E in both cell lines and tumors Shown are E-regulated genes that changed at least 1.5 fold in tumors and cell lines in a statistically significant manner (assessed by Student’s T test and/or ANOVA) using Gene Spring software.
